# SW620_LARGE_INTESTINE

Organism: Homo sapiens
Source: Harmonizome dataset CCLE Cell Line Proteomics
Set type: cell line
Association: gene-cell line associations by differential expression of genes across cell lines
Measurement: protein expression by mass spectrometry

Colon Adenocarcinoma cell line (Cancer Cell Line Encyclopedia)

Genes (344):
BRMS1L, SELENOF, RNF10, UBE2J1, CROT, RNASEH1, MTBP, MBLAC2, CNIH4, CREB3L2, SDE2, IGKC, TMEM120A, CADM1, UBE2V1, COL12A1, PHF21A, SLC7A6, SURF4, DEFA6, ZBED1, CORO7, PPP1R12C, ARHGAP27, PPT1,
ACSF3, ITGA1, MUC16, RPP21, FUCA2, CGNL1, METTL3, ARSB, UBE2O, SIL1, SATB2, TENM3, ERLEC1, GSE1, HOXD9, SMCR8, STARD9, PPT2, HLA-B, WDHD1, NHSL3, MERTK, H3-3A, MICOS10, PSMB9,
SCLY, ERAP2, GXYLT1, TSPO, CARS1, NBEA, POLB, MAT1A, GOLGA7, FSAF1, PLOD2, EHHADH, EIF4A3, PLEC, RPP14, KIAA1549, DNAJC3, NAB1, RAN, MAPK9, PRKAR2B, IPO13, S100A2, SSRP1, RETREG3,
CCDC120, CTSF, SUCLG2, HAGH, MMAB, DPH7, POLDIP2, CCDC88A, PEAK1, GOLGA7B, LPIN3, TJP1, UCHL5, IST1, ATXN1, TRAF7, PRKD2, LARP1B, ZBTB20, PGM5, SSR4, SIAH1, KAT7, EXOSC6, SCAF11,
PTDSS2, MAPRE1, LZTS2, LTO1, TPX2, ZNF654, MRPL40, WWC1, CDC42, COQ9, KRT84, RC3H1, MAZ, MRPL46, NEFH, CSDE1, EIF3E, CLK3, RTN1, RPL3, UBASH3B, TDP1, TRMT1, CLIC4, LAD1,
PTDSS1, TBC1D7, ZNF8, TSEN2, EIF3M, SIPA1L1, H1-3, EFNB1, CMPK1, WDR82, STX10, ZNF462, USP16, IFT172, BCL9, TMEM238, FKBP7, NSUN2, PLEKHB2, KLHDC2, GZF1, GANAB, METTL8, DHRS4, GLG1,
POLR2H, RPUSD3, WNK1, KBTBD2, UBE2S, BRD8, GRB7, EML2, HEATR5A, VGLL4, DDX10, PACS1, YWHAH, CCDC9, LTA4H, TAF8, TRIP10, CARD19, RBM27, CCNYL1, PCDHGC3, TRPM4, EME1, SMAD2, DMAP1,
KCTD5, EEF1D, UFL1, KANSL1, LZIC, CDC7, STX18, DMAC2, PCOLCE, PITHD1, DPEP1, CEP295, SEMA4C, HIP1R, RAB43, PMM2, PPP1R13B, CHKA, UBXN6, NPLOC4, KIF23, CTIF, INTS4, SERPINB9, TVP23C,
ALDOA, TRAPPC10, NELL1, PCBP2, AKAP8L, POLR3D, SYAP1, NR3C2, RTN4IP1, TOP2B, FHIT, ANKRD30A, TIMM9, IFRD2, FAM241B, SMC2, RPS15A, PYGL, SDF2L1, HFE, USP42, PPP3R1, TRABD, MSL2, EIF3C,
CRYAB, PRMT6, TMPO, CUL4A, GLTP, PIF1, UBE2J2, DDB1, CRELD2, PDCD6IP, GFOD2, RABEP2, STXBP3, RTN4, PLEKHO2, RPL24, NDUFS7, IARS1, FLII, NRAS, CTAGE15, NGDN, NRDE2, DOP1B, MRNIP,
ANLN, CCN3, WDR89, PICK1, CYB561, GORASP1, SMCHD1, TFAP2A, CPEB3, TMEM87A, MTIF3, CMTM7, COX17, IRS1, ZER1, SON, IDH3G, TPM1, UBR1, SREBF1, HDAC6, PDSS2, CNPY3, MAN2B1, PAPOLA,
TCOF1, DNAJC10, MIDEAS, RNF146, AMOTL1, TBC1D2, TRIM4, SHARPIN, ARFGEF1, MAOB, ZNF740, FAAH, ZMYM2, ZMIZ2, PHB1, MMS22L, HAUS1, POU3F3, DNASE1L1, PGAP1, UBQLN4, VBP1, POLR2F, ENOSF1, ALDH7A1,
URB1, UBE2A, UBP1, GCK, TES, CHAF1B, CCDC57, FABP5, GCAT, ATE1, NAPRT, DDRGK1, SUPT5H, TSC22D4, VPS37A, PIGO, STMN3, EPN2, LSAMP, RNF167, PAICS, TTC19, LRP6, HNRNPA3, HADHA,
PTPRK, RCC2, PRDM2, YIF1B, C2CD2L, MRPL51, EMC6, APOBEC3D, BOLA1, PEDS1, TGM5, ACTR1B, CST3, CSTF2, BICD2, ABCC1, AAMDC, TPRG1L, AP1M2

Link: https://depmap.org/portal/cell_line/SW620_LARGE_INTESTINE
